YAP1 (Saccharomyces cerevisiae): relations recorded in curated interaction databases

YAP1 interacts with ADA2 (IntAct/BioGRID) [PMID 16429126, 21734642]; CCR4 (BioGRID) [PMID 29158339]; CCZ1 (IntAct) [PMID 16554755]; DSN1 (BioGRID) [PMID 21107429]; EAF1 (IntAct/BioGRID) [PMID 16429126]; MED1 (IntAct/BioGRID) [PMID 16429126]; MED11 (IntAct) [PMID 16429126]; MED4 (IntAct) [PMID 16429126]; MED6 (IntAct/BioGRID) [PMID 16429126]; MED7 (IntAct) [PMID 16429126]; MED8 (IntAct) [PMID 16429126]; NAB2 (BioGRID) [PMID 19840948]; RPL18A (IntAct) [PMID 16429126]; RPL30 (IntAct) [PMID 16429126]; RPL35A (IntAct) [PMID 16429126]; RPS17B (IntAct) [PMID 16429126]; SEC63 (IntAct) [PMID 19536198]; SGF29 (IntAct/BioGRID) [PMID 16429126, 21734642]; SSA1 (IntAct) [PMID 16429126, 19536198]; SSA2 (IntAct) [PMID 16429126, 19536198]; TAF1 (IntAct) [PMID 16429126]; TAF10 (IntAct) [PMID 16429126]; TAF11 (IntAct) [PMID 16429126]; TAF12 (IntAct) [PMID 16429126]; TAF3 (IntAct) [PMID 16429126].
YAP1 interacts with TAF4 (IntAct) [PMID 16429126]; TAF5 (IntAct/BioGRID) [PMID 16429126, 21734642]; TAF6 (IntAct/BioGRID) [PMID 16429126, 21734642]; TAF7 (IntAct) [PMID 16429126]; TAF9 (IntAct) [PMID 16429126]; TRA1 (IntAct/BioGRID) [PMID 16429126]; TRR1 (BioGRID) [PMID 19106090].